Organism: Homo sapiens
Source: Enrichr library Descartes Cell Types and Tissue 2021
Set type: marker genes of a cell type
Resource: https://descartes.brotmanbaty.org/bbi/human-gene-expression-during-development/

Genes (33):
FAM3D CA12 CGNL1 SLCO2A1 HMCN1 CDH11 C3orf36 SMOC1 FOXC1 ST6GALNAC1 SALL3 APCDD1 TMEM132C GNRH2 INHBA CPXM2 SALL1 TMEM100 SOST HAPLN1 HS3ST1 QSOX1 LEPR LYPD2 MPZL2
SLC6A4 APCDD1L NPPC PWWP3B ITGA8 WNT9B LRATD1 ANGPTL5

Set: Endocardial cells in Heart
